RSC-TYPE COMPLEX
Homo sapiens, Enrichr library COMPARTMENTS Curated 2025

Set type: proteins located in a subcellular compartment
Resource: https://compartments.jensenlab.org/Search

Genes (15):
- POTEF (POTE ankyrin domain family member F)
- ACTL6A (actin like 6A)
- SMARCD2 (SWI/SNF related BAF chromatin remodeling complex subunit D2)
- SMARCE1 (SWI/SNF related BAF chromatin remodeling complex subunit E1)
- SUZ12 (SUZ12 polycomb repressive complex 2 subunit)
- PBRM1 (polybromo 1)
- SMARCA4 (SWI/SNF related BAF chromatin remodeling complex subunit ATPase 4)
- SMARCC2 (SWI/SNF related BAF chromatin remodeling complex subunit C2)
- SMARCB1 (SWI/SNF related BAF chromatin remodeling complex subunit B1)
- ARID2 (AT-rich interaction domain 2)
- SMARCC1 (SWI/SNF related BAF chromatin remodeling complex subunit C1)
- BRD7 (bromodomain containing 7)
- PHF10 (PHD finger protein 10)
- SMARCD1 (SWI/SNF related BAF chromatin remodeling complex subunit D1)
- ACTL6B (actin like 6B)
